Organism: Xenopus laevis
Source: Alliance of Genome Resources disease annotations
Evidence codes: IEA electronic annotation

Associated genes (4):
- uqcrh.L (ubiquinol-cytochrome c reductase hinge protein L homeolog): implicated via orthology, IEA based on UQCRH (Hsa)
- uqcrh.S (ubiquinol-cytochrome c reductase hinge protein S homeolog): implicated via orthology, IEA based on UQCRH (Hsa)
- uqcrfs1.S (ubiquinol-cytochrome c reductase, Rieske iron-sulfur polypeptide 1 S homeolog): implicated via orthology, IEA based on UQCRFS1 (Hsa)
- uqcrfs1.L (ubiquinol-cytochrome c reductase, Rieske iron-sulfur polypeptide 1 L homeolog): implicated via orthology, IEA based on UQCRFS1 (Hsa)

Further genes annotated to more specific terms (12):
uqcc3.L, uqcrc2.L, cyc1.L, cyc1.S, ttc19.S, uqcrc2.S, uqcc2.S, lyrm7.L, uqcrq.S, bcs1l.L, lyrm7.S, uqcc2.L

Disease: mitochondrial complex III deficiency
A mitochondrial metabolism disease characterized by impaired function of one or more of the proteins making up the mitochondrial respiratory chain complex III.
Identifier: DOID:0111139
Parent terms: is a mitochondrial metabolism disease
Child terms with annotated genes: mitochondrial complex III deficiency nuclear type 2 (1); mitochondrial complex III deficiency nuclear type 1 (1); mitochondrial complex III deficiency nuclear type 4 (1); mitochondrial complex III deficiency nuclear type 5 (2); mitochondrial complex III deficiency nuclear type 6 (2); mitochondrial complex III deficiency nuclear type 7 (2); mitochondrial complex III deficiency nuclear type 8 (2); mitochondrial complex III deficiency nuclear type 9 (1)
